Organism: Homo sapiens
Source: DisGeNET, curated associations
Class: Disease or Syndrome

Associated genes (15):
- DRD2 (dopamine receptor D2): score 0.50; CTD; 3 papers
- PENK (proenkephalin): score 0.50; CTD; 1 papers
- CAT (catalase): score 0.30; CTD; 1 papers
- CCK (cholecystokinin): score 0.30; CTD; 1 papers
- DRD1 (dopamine receptor D1): score 0.30; CTD; 4 papers
- DRD3 (dopamine receptor D3): score 0.30; CTD; 1 papers
- FOSB (FosB proto-oncogene, AP-1 transcription factor subunit): score 0.30; CTD; 1 papers
- GAD1 (glutamate decarboxylase 1): score 0.30; CTD; 1 papers
- GCH1 (GTP cyclohydrolase 1): score 0.30; CTD; 1 papers
- GDNF (glial cell derived neurotrophic factor): score 0.30; CTD; 1 papers
- PDYN (prodynorphin): score 0.30; CTD; 2 papers
- RASGRF1 (Ras protein specific guanine nucleotide releasing factor 1): score 0.30; CTD; 1 papers
- TH (tyrosine hydroxylase): score 0.30; CTD; 1 papers
- RGS9 (regulator of G protein signaling 9): score 0.30; CTD; 2 papers
- HOMER1 (homer scaffold protein 1): score 0.30; CTD; 1 papers

Disease: Dyskinesia, Drug-Induced
UMLS: C0013386
